Organism: Homo sapiens
Source: Harmonizome dataset Pathway Commons Protein-Protein Interactions
Set type: interacting protein
Association: protein-protein associations from low-throughput or high-throughput protein-protein interaction data
Measurement: association by data aggregation

Genes (94):
- ABCG2 (ATP binding cassette subfamily G member 2 (JR blood group))
- ACACB (acetyl-CoA carboxylase beta)
- ALDH18A1 (aldehyde dehydrogenase 18 family member A1)
- ALPP (alkaline phosphatase, placental)
- CD109 (CD109 molecule)
- CD276 (CD276 molecule)
- CD44 (CD44 molecule (IN blood group))
- CD55 (CD55 molecule (Cromer blood group))
- CD59 (CD59 molecule (CD59 blood group))
- CNOT1 (CCR4-NOT transcription complex subunit 1)
- CSPG4 (chondroitin sulfate proteoglycan 4)
- DAG1 (dystroglycan 1)
- DSG2 (desmoglein 2)
- ECH1 (enoyl-CoA hydratase 1)
- EGF (epidermal growth factor)
- ELAVL1 (ELAV like RNA binding protein 1)
- EMD (emerin)
- ENG (endoglin)
- ENO1 (enolase 1)
- FLOT1 (flotillin 1)
- FLOT2 (flotillin 2)
- FOLR1 (folate receptor alpha)
- FYN (FYN proto-oncogene, Src family tyrosine kinase)
- GAPDH (glyceraldehyde-3-phosphate dehydrogenase)
- GIGYF1 (GRB10 interacting GYF protein 1)
- GNAI1 (G protein subunit alpha i1)
- GNAI2 (G protein subunit alpha i2)
- GNAI3 (G protein subunit alpha i3)
- GNAS (GNAS complex locus)
- GNB1 (G protein subunit beta 1)
- GNB2 (G protein subunit beta 2)
- GNB4 (G protein subunit beta 4)
- GNG12 (G protein subunit gamma 12)
- GPRC5A (G protein-coupled receptor class C group 5 member A)
- H1-3 (H1.3 linker histone, cluster member)
- H3C2 (H3 clustered histone 2)
- HBA2 (hemoglobin subunit alpha 2)
- HLA-A (major histocompatibility complex, class I, A)
- HNRNPA1 (heterogeneous nuclear ribonucleoprotein A1)
- HNRNPA2B1 (heterogeneous nuclear ribonucleoprotein A2/B1)
- HNRNPC (heterogeneous nuclear ribonucleoprotein C)
- HNRNPCL1 (heterogeneous nuclear ribonucleoprotein C like 1)
- HNRNPH2 (heterogeneous nuclear ribonucleoprotein H2)
- HNRNPU (heterogeneous nuclear ribonucleoprotein U)
- HNRNPUL1 (heterogeneous nuclear ribonucleoprotein U like 1)
- IGF2BP3 (insulin like growth factor 2 mRNA binding protein 3)
- ITGA5 (integrin subunit alpha 5)
- ITGB1 (integrin subunit beta 1)
- JCHAIN (joining chain of multimeric IgA and IgM)
- L1CAM (L1 cell adhesion molecule)
- LGALS1 (galectin 1)
- LGALS3 (galectin 3)
- LYN (LYN proto-oncogene, Src family tyrosine kinase)
- LYPD3 (LY6/PLAUR domain containing 3)
- MISP (mitotic spindle positioning)
- MOV10 (Mov10 RNA helicase)
- MPZL1 (myelin protein zero like 1)
- MRPL15 (mitochondrial ribosomal protein L15)
- MRPL38 (mitochondrial ribosomal protein L38)
- NCBP2 (nuclear cap binding protein subunit 2)
- NEXN (nexilin F-actin binding protein)
- P4HB (prolyl 4-hydroxylase subunit beta)
- PABPC1 (poly(A) binding protein cytoplasmic 1)
- PACSIN3 (protein kinase C and casein kinase substrate in neurons 3)
- PDIA6 (protein disulfide isomerase family A member 6)
- PKM (pyruvate kinase M1/2)
- PLOD1 (procollagen-lysine,2-oxoglutarate 5-dioxygenase 1)
- PLXNB2 (plexin B2)
- PPFIA3 (PPFI scaffold protein A3)
- PPP1R12A (protein phosphatase 1 regulatory subunit 12A)
- PROCR (protein C receptor)
- RAB10 (RAB10, member RAS oncogene family)
- RALY (RALY heterogeneous nuclear ribonucleoprotein)
- RBMX (RNA binding motif protein X-linked)
- RPL17 (ribosomal protein L17)
- RPS9 (ribosomal protein S9)
- RRAS2 (RAS related 2)
- RTN4RL2 (reticulon 4 receptor like 2)
- SLC1A5 (solute carrier family 1 member 5)
- SPECC1 (sperm antigen with calponin homology and coiled-coil domains 1)
- SRRM2 (serine/arginine repetitive matrix 2)
- STOM (stomatin)
- SVIL (supervillin)
- TFRC (transferrin receptor)
- TMOD3 (tropomodulin 3)
- TRIM69 (tripartite motif containing 69)
- VTN (vitronectin)
- YBX1 (Y-box binding protein 1)
- YWHAB (tyrosine 3-monooxygenase/tryptophan 5-monooxygenase activation protein beta)
- YWHAE (tyrosine 3-monooxygenase/tryptophan 5-monooxygenase activation protein epsilon)
- YWHAG (tyrosine 3-monooxygenase/tryptophan 5-monooxygenase activation protein gamma)
- YWHAH (tyrosine 3-monooxygenase/tryptophan 5-monooxygenase activation protein eta)
- YWHAZ (tyrosine 3-monooxygenase/tryptophan 5-monooxygenase activation protein zeta)
- ZFP36 (ZFP36 zinc finger CCCH-type)

Gene list: CPM
carboxypeptidase M. The protein encoded by this gene is a membrane-bound arginine/lysine carboxypeptidase. Its expression is associated with monocyte to macrophage differentiation. This encoded protein contains hydrophobic regions at the amino and carboxy termini and has 6 potential asparagine-linked glycosylation sites. The active site residues of carboxypeptidases A and B are conserved in this protein. Three alternatively spliced transcript variants encoding the same protein have been described for this gene. [provided by RefSeq, Jul 2008] (NCBI Entrez Gene Database, 1368)
Link: http://www.ncbi.nlm.nih.gov/gene/1368
